Organism: Homo sapiens
Source: Human Reference Atlas ASCT+B tables
Organ: pancreas

Gene markers (2):
MPO, ELANE

Cell type: Neutrophil, pancreas
Located in: Exocrine pancreas
